microRNA set: nuclear protein quality control by the ubiquitin-proteasome system (GO:0071630)
Species: Homo sapiens
Database: miEAA, GO Annotations indirect mature

microRNAs (344):
hsa-let-7a-2-3p, hsa-let-7a-3p, hsa-let-7b-3p, hsa-let-7b-5p, hsa-let-7c-3p, hsa-let-7f-1-3p, hsa-let-7f-2-3p, hsa-let-7g-3p, hsa-let-7i-3p, hsa-miR-100-5p, hsa-miR-106a-3p, hsa-miR-106b-5p, hsa-miR-10a-5p, hsa-miR-1185-1-3p, hsa-miR-1185-2-3p, hsa-miR-1197, hsa-miR-1202, hsa-miR-1224-5p, hsa-miR-1225-3p, hsa-miR-1226-5p, hsa-miR-1229-3p, hsa-miR-1233-3p, hsa-miR-1255b-2-3p, hsa-miR-1256, hsa-miR-1265,
hsa-miR-1266-3p, hsa-miR-1271-3p, hsa-miR-129-5p, hsa-miR-1295b-5p, hsa-miR-1297, hsa-miR-1299, hsa-miR-1304-3p, hsa-miR-1304-5p, hsa-miR-130a-3p, hsa-miR-130b-3p, hsa-miR-137-3p, hsa-miR-138-2-3p, hsa-miR-142-3p, hsa-miR-15a-5p, hsa-miR-15b-5p, hsa-miR-16-1-3p, hsa-miR-16-2-3p, hsa-miR-16-5p, hsa-miR-17-5p, hsa-miR-181a-2-3p, hsa-miR-181a-5p, hsa-miR-181b-5p, hsa-miR-181c-5p, hsa-miR-181d-5p, hsa-miR-18a-3p,
hsa-miR-1909-3p, hsa-miR-1912-3p, hsa-miR-192-5p, hsa-miR-195-3p, hsa-miR-195-5p, hsa-miR-19a-5p, hsa-miR-19b-1-5p, hsa-miR-19b-2-5p, hsa-miR-203a-3p, hsa-miR-205-3p, hsa-miR-2052, hsa-miR-20a-5p, hsa-miR-20b-5p, hsa-miR-21-5p, hsa-miR-2114-5p, hsa-miR-2115-3p, hsa-miR-214-3p, hsa-miR-216a-5p, hsa-miR-216b-3p, hsa-miR-216b-5p, hsa-miR-218-5p, hsa-miR-223-5p, hsa-miR-224-3p, hsa-miR-2278, hsa-miR-24-3p,
hsa-miR-25-3p, hsa-miR-26a-5p, hsa-miR-26b-5p, hsa-miR-27a-5p, hsa-miR-297, hsa-miR-301a-3p, hsa-miR-301b-3p, hsa-miR-302a-3p, hsa-miR-302b-3p, hsa-miR-302c-3p, hsa-miR-302d-3p, hsa-miR-302e, hsa-miR-30b-5p, hsa-miR-30c-5p, hsa-miR-31-5p, hsa-miR-3120-3p, hsa-miR-3126-3p, hsa-miR-3128, hsa-miR-3129-3p, hsa-miR-3143, hsa-miR-3146, hsa-miR-3149, hsa-miR-3154, hsa-miR-3156-3p, hsa-miR-3156-5p,
hsa-miR-3158-3p, hsa-miR-3160-5p, hsa-miR-3163, hsa-miR-3177-5p, hsa-miR-3179, hsa-miR-32-5p, hsa-miR-320a-3p, hsa-miR-320b, hsa-miR-320c, hsa-miR-320d, hsa-miR-335-5p, hsa-miR-339-3p, hsa-miR-339-5p, hsa-miR-33a-3p, hsa-miR-340-5p, hsa-miR-342-3p, hsa-miR-3529-5p, hsa-miR-3609, hsa-miR-361-5p, hsa-miR-3613-5p, hsa-miR-3616-3p, hsa-miR-3617-3p, hsa-miR-3619-5p, hsa-miR-363-3p, hsa-miR-365a-3p,
hsa-miR-3666, hsa-miR-3668, hsa-miR-367-3p, hsa-miR-3671, hsa-miR-3674, hsa-miR-3714, hsa-miR-372-3p, hsa-miR-372-5p, hsa-miR-373-3p, hsa-miR-374a-5p, hsa-miR-374b-5p, hsa-miR-376a-5p, hsa-miR-377-3p, hsa-miR-378a-3p, hsa-miR-379-5p, hsa-miR-383-5p, hsa-miR-3910, hsa-miR-3913-3p, hsa-miR-3915, hsa-miR-3918, hsa-miR-3921, hsa-miR-3928-3p, hsa-miR-3935, hsa-miR-3972, hsa-miR-410-3p,
hsa-miR-423-3p, hsa-miR-424-5p, hsa-miR-425-3p, hsa-miR-4251, hsa-miR-4252, hsa-miR-4255, hsa-miR-4263, hsa-miR-4264, hsa-miR-4282, hsa-miR-4291, hsa-miR-4295, hsa-miR-4301, hsa-miR-4312, hsa-miR-4329, hsa-miR-4422, hsa-miR-4429, hsa-miR-4433a-5p, hsa-miR-4437, hsa-miR-4451, hsa-miR-4465, hsa-miR-4468, hsa-miR-4477a, hsa-miR-4482-3p, hsa-miR-4524a-5p, hsa-miR-4524b-5p,
hsa-miR-4528, hsa-miR-4536-5p, hsa-miR-454-3p, hsa-miR-455-5p, hsa-miR-4635, hsa-miR-4637, hsa-miR-4640-5p, hsa-miR-4650-3p, hsa-miR-4653-3p, hsa-miR-4653-5p, hsa-miR-4660, hsa-miR-4666b, hsa-miR-4668-3p, hsa-miR-4671-3p, hsa-miR-4680-5p, hsa-miR-4694-3p, hsa-miR-4699-5p, hsa-miR-4704-3p, hsa-miR-4705, hsa-miR-4709-3p, hsa-miR-4717-5p, hsa-miR-4719, hsa-miR-4720-5p, hsa-miR-4721, hsa-miR-4724-5p,
hsa-miR-4726-5p, hsa-miR-4738-3p, hsa-miR-4742-3p, hsa-miR-4751, hsa-miR-4760-5p, hsa-miR-4764-5p, hsa-miR-4766-5p, hsa-miR-4772-5p, hsa-miR-4776-3p, hsa-miR-4782-5p, hsa-miR-4789-5p, hsa-miR-4796-3p, hsa-miR-4799-3p, hsa-miR-489-3p, hsa-miR-491-3p, hsa-miR-493-5p, hsa-miR-495-3p, hsa-miR-497-5p, hsa-miR-498-5p, hsa-miR-499a-3p, hsa-miR-499b-3p, hsa-miR-5000-5p, hsa-miR-5004-5p, hsa-miR-5006-5p, hsa-miR-5008-5p,
hsa-miR-500a-3p, hsa-miR-5011-3p, hsa-miR-5011-5p, hsa-miR-503-3p, hsa-miR-503-5p, hsa-miR-5088-5p, hsa-miR-511-3p, hsa-miR-513b-5p, hsa-miR-514a-3p, hsa-miR-514a-5p, hsa-miR-514b-3p, hsa-miR-516b-5p, hsa-miR-518a-5p, hsa-miR-5197-3p, hsa-miR-519a-3p, hsa-miR-519b-3p, hsa-miR-519c-3p, hsa-miR-519d-3p, hsa-miR-520a-3p, hsa-miR-520b-3p, hsa-miR-520c-3p, hsa-miR-520d-3p, hsa-miR-520d-5p, hsa-miR-520e-3p, hsa-miR-520g-3p,
hsa-miR-520h, hsa-miR-522-3p, hsa-miR-524-5p, hsa-miR-527, hsa-miR-532-3p, hsa-miR-543, hsa-miR-548aa, hsa-miR-548ah-5p, hsa-miR-548ap-3p, hsa-miR-548as-3p, hsa-miR-548at-3p, hsa-miR-548at-5p, hsa-miR-548av-3p, hsa-miR-548ay-3p, hsa-miR-548g-3p, hsa-miR-548t-3p, hsa-miR-550a-3-5p, hsa-miR-550a-5p, hsa-miR-550b-2-5p, hsa-miR-554, hsa-miR-5571-5p, hsa-miR-5579-3p, hsa-miR-5580-3p, hsa-miR-5583-5p, hsa-miR-5588-3p,
hsa-miR-5588-5p, hsa-miR-5589-5p, hsa-miR-5680, hsa-miR-5688, hsa-miR-5692a, hsa-miR-5697, hsa-miR-570-3p, hsa-miR-5706, hsa-miR-5707, hsa-miR-5708, hsa-miR-577, hsa-miR-581, hsa-miR-585-5p, hsa-miR-590-3p, hsa-miR-590-5p, hsa-miR-591, hsa-miR-600, hsa-miR-605-3p, hsa-miR-6073, hsa-miR-6076, hsa-miR-6089, hsa-miR-6132, hsa-miR-621, hsa-miR-646, hsa-miR-6501-3p,
hsa-miR-6505-3p, hsa-miR-6508-5p, hsa-miR-670-5p, hsa-miR-6722-3p, hsa-miR-6734-3p, hsa-miR-675-3p, hsa-miR-6757-5p, hsa-miR-6761-5p, hsa-miR-6765-5p, hsa-miR-6770-5p, hsa-miR-6776-3p, hsa-miR-6780a-3p, hsa-miR-6797-3p, hsa-miR-6807-5p, hsa-miR-6809-5p, hsa-miR-6835-3p, hsa-miR-6836-5p, hsa-miR-6838-5p, hsa-miR-6861-5p, hsa-miR-6864-5p, hsa-miR-6868-5p, hsa-miR-6895-5p, hsa-miR-7-1-3p, hsa-miR-7-2-3p, hsa-miR-708-3p,
hsa-miR-7161-3p, hsa-miR-744-5p, hsa-miR-7515, hsa-miR-761, hsa-miR-767-5p, hsa-miR-7844-5p, hsa-miR-802, hsa-miR-8055, hsa-miR-8061, hsa-miR-8067, hsa-miR-885-3p, hsa-miR-9-3p, hsa-miR-922, hsa-miR-92a-3p, hsa-miR-92b-3p, hsa-miR-93-5p, hsa-miR-96-5p, hsa-miR-98-3p, hsa-miR-99a-5p
